# MP:0000069 kyphoscoliosis

Organism: Mus musculus
Source: Enrichr library MGI Mammalian Phenotype 2017
Set type: genes associated with a phenotype

Genes (17):
- Acp2 (acid phosphatase 2, lysosomal)
- Clcn3 (chloride channel, voltage-sensitive 3)
- Col12a1 (collagen, type XII, alpha 1)
- Col1a1 (collagen, type I, alpha 1)
- Crtap (cartilage associated protein)
- Fgfr3 (fibroblast growth factor receptor 3)
- Flnb (filamin, beta)
- Grm1 (glutamate receptor, metabotropic 1)
- Inha (inhibin alpha)
- Itpk1 (inositol 1,3,4-triphosphate 5/6 kinase)
- Lmna (lamin A)
- Mgat2 (mannoside acetylglucosaminyltransferase 2)
- P3h1 (prolyl 3-hydroxylase 1)
- Smad3 (SMAD family member 3)
- Syne1 (spectrin repeat containing, nuclear envelope 1)
- Traf4 (TNF receptor associated factor 4)
- Trps1 (transcriptional repressor GATA binding 1)
